microRNA set: positive regulation of neutrophil chemotaxis (GO:0090023)
Species: Mus musculus
Database: miEAA, GO Annotations indirect mature

microRNAs (74):
mmu-miR-105, mmu-miR-10a-5p, mmu-miR-10b-5p, mmu-miR-1194, mmu-miR-1195, mmu-miR-1199-5p, mmu-miR-122-5p, mmu-miR-124-3p, mmu-miR-129-1-3p, mmu-miR-129-2-3p, mmu-miR-129-5p, mmu-miR-151-5p, mmu-miR-15a-5p, mmu-miR-17-5p, mmu-miR-1896, mmu-miR-1912-3p, mmu-miR-1933-3p, mmu-miR-202-3p, mmu-miR-223-3p, mmu-miR-24-3p, mmu-miR-26a-5p, mmu-miR-27a-3p, mmu-miR-27b-3p, mmu-miR-290a-5p, mmu-miR-292a-5p,
mmu-miR-297a-5p, mmu-miR-297b-5p, mmu-miR-297c-5p, mmu-miR-298-5p, mmu-miR-3064-5p, mmu-miR-3066-5p, mmu-miR-3074-2-3p, mmu-miR-3079-5p, mmu-miR-3085-3p, mmu-miR-3089-5p, mmu-miR-3097-3p, mmu-miR-324-3p, mmu-miR-339-5p, mmu-miR-342-3p, mmu-miR-3473d, mmu-miR-375-3p, mmu-miR-425-5p, mmu-miR-431-5p, mmu-miR-433-3p, mmu-miR-434-3p, mmu-miR-453, mmu-miR-465a-5p, mmu-miR-465b-5p, mmu-miR-465c-5p, mmu-miR-466d-5p,
mmu-miR-466g, mmu-miR-466i-5p, mmu-miR-466k, mmu-miR-466l-5p, mmu-miR-509-5p, mmu-miR-511-5p, mmu-miR-5135, mmu-miR-532-5p, mmu-miR-542-3p, mmu-miR-590-3p, mmu-miR-665-3p, mmu-miR-669e-5p, mmu-miR-673-5p, mmu-miR-674-5p, mmu-miR-677-5p, mmu-miR-706, mmu-miR-709, mmu-miR-717, mmu-miR-758-3p, mmu-miR-7b-5p, mmu-miR-802-5p, mmu-miR-804, mmu-miR-877-5p, mmu-miR-9-5p
